Compound: SAPITINIB
Species: Homo sapiens
Database: Probes & Drugs

Targets (17):
- ADK (adenosine kinase): biochemical pActivity 5.85
- EGFR (epidermal growth factor receptor): inhibitor; biochemical pActivity 8.4; cellular pActivity 8.4
- EPHA1 (EPH receptor A1): biochemical pActivity 7.82
- EPHA2 (EPH receptor A2): biochemical pActivity 5.09
- EPHA4 (EPH receptor A4): biochemical pActivity 5.13
- EPHA5 (EPH receptor A5): biochemical pActivity 6.08
- EPHB2 (EPH receptor B2): biochemical pActivity 5.64
- EPHB4 (EPH receptor B4): biochemical pActivity 6.25
- ERBB2 (erb-b2 receptor tyrosine kinase 2): inhibitor; biochemical pActivity 7.85; cellular pActivity 7.87; drug target
- ERBB3 (erb-b2 receptor tyrosine kinase 3): inhibitor; biochemical pActivity 8.4; cellular pActivity 8.4
- ERBB4 (erb-b2 receptor tyrosine kinase 4): inhibitor
- GAK (cyclin G associated kinase): biochemical pActivity 6.75
- LYN (LYN proto-oncogene, Src family tyrosine kinase): biochemical pActivity 5.61
- PTK6 (protein tyrosine kinase 6): biochemical pActivity 5.66
- RET (ret proto-oncogene): biochemical pActivity 6.41
- RIPK2 (receptor interacting serine/threonine kinase 2): biochemical pActivity 6.12
- RIPK3 (receptor interacting serine/threonine kinase 3): biochemical pActivity 5.93
